Therapeutic Target Database, successful target

Drugs by highest clinical status
Approved: Ivabradine (modulator)


Target: Sinus node I(f) channel (SA node IfC)
